Organism: Caenorhabditis elegans
Source: Alliance of Genome Resources curated wild-type expression

Genes expressed here (1):
- pop-1 (Protein pop-1): (Nematoda Life Stage, immunohistochemistry) PMID:11171341

Structure: V5R.a nucleus
nucleus of pedigree V5R.a
Identifier: WBbt:0003091
Parent terms: is a continuant; is a nucleus; is a Nucleus; part of V5R.a; part of hyp7 syncytium male; part of hyp7 syncytium hermaphrodite
